Organism: Drosophila melanogaster
Source: FlyEnrichr library GO Biological Process GeneRIF
Set type: genes linked to the term through PubMed papers that mention both

Genes (15):
- Atg9 (Autophagy-related 9)
- fkh (fork head)
- dpp (decapentaplegic)
- robo1 (roundabout 1)
- Ubx (Ultrabithorax)
- sli (slit)
- Atg16 (Autophagy-related 16)
- Dad (Daughters against dpp)
- mTor (mechanistic Target of rapamycin)
- Tnks (tankyrase)
- GATAe (GATAe)
- Sulf1 (Sulfated)
- Jarid2 (Jumonji, AT rich interactive domain 2)
- Pink1 (PTEN-induced putative kinase 1)
- CYLD (Cylindromatosis)

Gene list: intestinal epithelial cell development (GO:0060576)
